GO term: 3-oxoadipyl-CoA thiolase activity
Species: Candida tropicalis MYA-3404
Database: Gene Ontology annotations
Description: Catalysis of the reaction: succinyl-CoA + acetyl-CoA = CoA + 3-oxoadipyl-CoA.
Identifier: GO:0033812
Parent terms: is a acetyl-CoA C-acyltransferase activity
Aspect: molecular function
Evidence codes: IEA electronic annotation

Genes annotated directly (1):
- POT1-2 (Pot1-2p): enables, IEA
